# cellular response to luteinizing hormone stimulus

Organism: Macaca mulatta
Source: Gene Ontology annotations
Aspect: biological process
Evidence codes: IEA electronic annotation

Any process that results in a change in state or activity of a cell (in terms of movement, secretion, enzyme production, gene expression, etc.) as a result of a luteinizing hormone stimulus.

Genes annotated directly (3):
- EDN1 (endothelin 1): involved in, IEA
- EDNRA (endothelin receptor type A): involved in, IEA
- LHCGR (luteinizing hormone/choriogonadotropin receptor): involved in, IEA

Identifier: GO:0071373
Parent terms: is a response to luteinizing hormone; is a cellular response to gonadotropin stimulus; is a cellular response to peptide hormone stimulus
